microRNA set: WP1278 EBV LMP1 signaling
Species: Rattus norvegicus
Database: miEAA, miRWalk Pathways mature

microRNAs (1):
- rno-miR-290
